# ICD10:E031

Organism: Homo sapiens
Source: DISEASES (Jensen lab), knowledge channel; confidence from 1 to 5

Genes annotated directly (1):
- SLC26A4 (solute carrier family 26 member 4): confidence 5, MedlinePlus

Genes annotated directly: confidence 5, MedlinePlus | confidence 4, UniProtKB-KW (12):
DUOX2 DUOXA2 IYD NKX2-5 PAX8 SLC5A5 TG THRA TPO TRHR TSHB TSHR

Genes annotated directly: confidence 4, UniProtKB-KW (7):
FOXE1, GLIS3, IGSF1, IRS4, KMT2D, NKX2-1, TBL1X
